FGF1
Homo sapiens, miEAA, NPInter mature

microRNAs (111):
- hsa-miR-513a-3p
- hsa-miR-4770
- hsa-miR-500b-5p
- hsa-miR-302b-3p
- hsa-miR-1258
- hsa-miR-4292
- hsa-miR-3187-3p
- hsa-miR-548t-5p
- hsa-miR-567
- hsa-miR-616-3p
- hsa-miR-200b-3p
- hsa-miR-548g-3p
- hsa-miR-4286
- hsa-miR-134-5p
- hsa-miR-424-3p
- hsa-miR-3143
- hsa-miR-23a-3p
- hsa-miR-216b-5p
- hsa-miR-143-3p
- hsa-miR-1303
- hsa-miR-1285-3p
- hsa-miR-4322
- hsa-miR-365a-3p
- hsa-miR-612
- hsa-miR-4265
- hsa-miR-302d-3p
- hsa-miR-133b
- hsa-miR-221-3p
- hsa-miR-362-3p
- hsa-miR-15a-3p
- hsa-miR-596
- hsa-miR-1248
- hsa-miR-629-3p
- hsa-miR-191-3p
- hsa-miR-26b-3p
- hsa-miR-16-1-3p
- hsa-miR-802
- hsa-miR-320d
- hsa-miR-518a-3p
- hsa-miR-3192-5p
- hsa-miR-874-3p
- hsa-miR-490-3p
- hsa-miR-4297
- hsa-miR-6088
- hsa-miR-1253
- hsa-miR-302a-3p
- hsa-miR-1256
- hsa-miR-302c-3p
- hsa-miR-125b-2-3p
- hsa-miR-4328
- hsa-miR-320c
- hsa-miR-545-3p
- hsa-miR-6838-5p
- hsa-miR-708-3p
- hsa-miR-3120-3p
- hsa-miR-1244
- hsa-miR-4307
- hsa-miR-515-3p
- hsa-miR-556-3p
- hsa-miR-576-3p
- hsa-miR-642a-5p
- hsa-miR-3179
- hsa-miR-4289
- hsa-miR-628-3p
- hsa-miR-330-3p
- hsa-miR-141-3p
- hsa-miR-4323
- hsa-miR-372-3p
- hsa-miR-1228-3p
- hsa-miR-133a-3p
- hsa-miR-27b-3p
- hsa-miR-760
- hsa-miR-4267
- hsa-miR-519e-3p
- hsa-miR-4263
- hsa-miR-373-3p
- hsa-miR-3142
- hsa-miR-4296
- hsa-miR-450b-3p
- hsa-miR-144-3p
- hsa-miR-30c-1-3p
- hsa-miR-527
- hsa-miR-30c-2-3p
- hsa-miR-484
- hsa-miR-3194-5p
- hsa-miR-561-3p
- hsa-miR-633
- hsa-miR-27a-3p
- hsa-miR-485-3p
- hsa-miR-3118
- hsa-miR-497-3p
- hsa-miR-603
- hsa-miR-105-3p
- hsa-miR-1909-3p
- hsa-miR-502-3p
- hsa-miR-126-3p
- hsa-miR-367-3p
- hsa-miR-103a-2-5p
- hsa-miR-944
- hsa-miR-127-3p
- hsa-miR-320b
- hsa-miR-637
- hsa-miR-320a-3p
- hsa-miR-3155a
- hsa-miR-762
- hsa-miR-23b-3p
- hsa-miR-195-3p
- hsa-miR-1208
- hsa-miR-513c-5p
- hsa-miR-15b-3p
- hsa-miR-2355-5p
